Relations of Homo sapiens PARK7 in curated interaction databases, through Pathway Commons

PARK7 interacts with A2M (IntAct) [PMID 32814053]; AAR2 (BioGRID) [PMID 28515276]; ABL1 (IntAct) [PMID 23831022]; ACAA2 (BioGRID) [PMID 31536960]; ACE2 (BioGRID) [PMID 36057605]; ACO2 (BioGRID) [PMID 31536960]; ACOT1 (BioGRID) [PMID 31536960]; ACTC1 (BioGRID) [PMID 30890647]; ACTN1 (IntAct/BioGRID) [PMID 29128334]; ADA (BioGRID) [PMID 31536960]; AGR2 (BioGRID) [PMID 30575818]; AIMP2 (BioGRID) [PMID 35546148]; AK3 (BioGRID) [PMID 31536960]; ALYREF (IntAct/BioGRID) [PMID 29128334]; ANP32A (BioGRID) [PMID 24981860]; ANP32B (BioGRID) [PMID 24981860]; ANXA5 (BioGRID) [PMID 24981860]; ANXA7 (BioGRID) [PMID 26344197]; AP2B1 (IntAct) [PMID 32814053]; APEX1 (BioGRID) [PMID 28986522]; APP (IntAct) [PMID 32814053]; AR (IntAct/BioGRID) [PMID 12612053, 17510388]; ARCN1 (BioGRID) [PMID 31536960]; ARF1 (IntAct/BioGRID) [PMID 29128334]; ARIH2 (BioGRID) [PMID 31253590].
PARK7 interacts with ASS1 (BioGRID) [PMID 35831314]; ASXL1 (BioGRID) [PMID 36180891]; ASXL2 (BioGRID) [PMID 36180891]; ASXL3 (BioGRID) [PMID 36180891]; ATP5IF1 (BioGRID) [PMID 24981860]; ATP5PF (BioGRID) [PMID 22939629]; BABAM1 (IntAct/BioGRID) [PMID 19615732]; BAG1 (BioGRID) [PMID 20156966, 34428256]; BAP1 (BioGRID) [PMID 35446349]; BASP1 (BioGRID) [PMID 24981860]; BAX (BioGRID) [PMID 21852238]; BBS1 (IntAct/BioGRID) [PMID 18000879, 21097510, 32814053]; BCL2L1 (BioGRID) [PMID 21852238]; BCLAF1 (IntAct/BioGRID) [PMID 29128334]; BIRC3 (BioGRID) [PMID 30948266]; BMI1 (IntAct/BioGRID) [PMID 34316702]; BOLA2 (IntAct/BioGRID) [PMID 29128334]; BOLA2B (IntAct/BioGRID) [PMID 29128334]; BRCA1 (BioGRID) [PMID 34591612]; BRD4 (BioGRID) [PMID 32416067]; BSG (BioGRID) [PMID 34709727]; C1orf198 (BioGRID) [PMID 31536960]; CALM1 (BioGRID) [PMID 24981860]; CALM2 (BioGRID) [PMID 24981860]; CALM3 (BioGRID) [PMID 24981860].
PARK7 interacts with CALR (BioGRID) [PMID 24981860]; CAMKK1 (IntAct) [PMID 32814053]; CAMKK2 (BioGRID) [PMID 31232473]; CASP8 (BioGRID) [PMID 21785459]; CCNF (BioGRID) [PMID 36114006]; CCT8 (IntAct/BioGRID) [PMID 29128334]; CD274 (BioGRID) [PMID 32941674]; CD81 (IntAct) [PMID 32900848]; CDH1 (BioGRID) [PMID 25468996]; CDKL3 (IntAct/BioGRID) [PMID 32707033]; CFL1 (BioGRID) [PMID 31536960]; CFL2 (BioGRID) [PMID 31536960]; CFTR (IntAct/BioGRID) [PMID 26618866, 29924966, 36012204]; CHD2 (IntAct) [PMID 20127688]; CHD4 (BioGRID) [PMID 20127688]; CHMP4B (BioGRID) [PMID 31586073]; CHTOP (IntAct/BioGRID) [PMID 29128334]; CLCF1 (BioGRID) [PMID 21097510]; CLIC1 (BioGRID) [PMID 31536960]; CLIC4 (BioGRID) [PMID 31536960]; CMPK1 (BioGRID) [PMID 31536960]; COPE (BioGRID) [PMID 27684187]; CPSF6 (IntAct/BioGRID) [PMID 29128334]; CRYZ (BioGRID) [PMID 31536960]; CSN1S1 (BioGRID) [PMID 20304780].
PARK7 interacts with CTNNB1 (BioGRID) [PMID 27684187]; CUL3 (BioGRID) [PMID 35563538]; DAXX (IntAct/BioGRID/HPRD) [PMID 15983381, 32814053]; DBN1 (IntAct/BioGRID) [PMID 29128334]; DDAH1 (BioGRID) [PMID 31536960]; DDAH2 (BioGRID) [PMID 31536960]; DDRGK1 (BioGRID) [PMID 32807901]; DDX39B (BioGRID) [PMID 24981860]; DKC1 (IntAct/BioGRID) [PMID 29128334]; DLD (IntAct/BioGRID) [PMID 29128334]; DNAJB11 (BioGRID) [PMID 33957083]; DNAJC3 (BioGRID) [PMID 33957083]; DNM1L (IntAct/BioGRID) [PMID 29128334]; DNM2 (IntAct) [PMID 32814053]; DSTN (BioGRID) [PMID 31536960]; DUSP1 (BioGRID) [PMID 27432908]; DUSP12 (BioGRID) [PMID 27432908]; DUSP19 (BioGRID) [PMID 27432908]; DUSP2 (BioGRID) [PMID 27432908]; DUSP28 (BioGRID) [PMID 27432908]; DUSP4 (BioGRID) [PMID 27432908]; DUSP6 (BioGRID) [PMID 27432908]; DUSP9 (BioGRID) [PMID 27432908]; ECT2 (BioGRID) [PMID 31586073]; EEF1G (IntAct/BioGRID) [PMID 29128334].
PARK7 interacts with EEF2 (IntAct/BioGRID) [PMID 29128334]; EFCAB6 (BioGRID/HPRD) [PMID 12612053]; EFTUD2 (BioGRID) [PMID 28515276]; EGLN3 (BioGRID) [PMID 26972000]; EIF3B (IntAct/BioGRID) [PMID 29128334]; EIF4A3 (IntAct) [PMID 29675578]; EIF6 (BioGRID) [PMID 24981860]; ENO1 (BioGRID) [PMID 26344197, 31536960, 35831314]; EPB41L5 (IntAct/BioGRID) [PMID 26496610]; EPHA6 (IntAct/BioGRID) [PMID 35384245]; EZH2 (BioGRID) [PMID 36517590]; FADD (IntAct/BioGRID) [PMID 21785459]; FAHD2A (BioGRID) [PMID 31536960]; FGFR4 (IntAct/BioGRID) [PMID 35384245]; FKBP3 (BioGRID) [PMID 24981860]; FYN (IntAct) [PMID 32814053]; FZR1 (BioGRID) [PMID 33306668]; GAB2 (IntAct/BioGRID) [PMID 31980649]; GATAD2B (IntAct/BioGRID) [PMID 20127688]; GATD3 (BioGRID) [PMID 31536960]; GCSH (BioGRID) [PMID 31536960]; GEMIN4 (IntAct/BioGRID) [PMID 29128334]; GLRX5 (BioGRID) [PMID 31536960]; GOPC (IntAct/BioGRID) [PMID 25416956]; GPI (BioGRID) [PMID 35831314].
PARK7 interacts with GPX4 (BioGRID) [PMID 18626009]; GRHPR (BioGRID) [PMID 31536960]; GSTP1 (BioGRID) [PMID 31536960]; H2AC4 (IntAct/BioGRID) [PMID 29128334]; H2AC8 (IntAct/BioGRID) [PMID 29128334]; HADHA (IntAct/BioGRID) [PMID 29128334]; HDAC1 (IntAct/BioGRID) [PMID 20127688]; HDAC2 (IntAct/BioGRID) [PMID 20127688]; HDGFL2 (IntAct/BioGRID) [PMID 29128334]; HDHD3 (BioGRID) [PMID 31536960]; HINT1 (BioGRID) [PMID 26344197, 31536960]; HINT2 (BioGRID) [PMID 31536960]; HIPK1 (BioGRID) [PMID 16390825]; HMGA1 (BioGRID) [PMID 24981860]; HMGN1 (BioGRID) [PMID 24981860]; HNRNPA1L2 (IntAct/BioGRID) [PMID 29128334]; HNRNPDL (IntAct/BioGRID) [PMID 29128334]; HRNR (IntAct/BioGRID) [PMID 29128334]; HSD17B10 (IntAct/BioGRID) [PMID 29128334]; HSP90AA5P (IntAct) [PMID 29128334]; HSPA4 (BioGRID) [PMID 15525661, 20156966]; HSPA5 (BioGRID) [PMID 29976090]; HSPA9 (BioGRID) [PMID 31767755]; HTT (IntAct) [PMID 32814053]; IDH2 (BioGRID) [PMID 31536960].
PARK7 interacts with IFITM3 (BioGRID) [PMID 34709727]; ILF2 (IntAct/BioGRID) [PMID 29128334]; IMPA2 (BioGRID) [PMID 26344197]; IMPDH2 (IntAct/BioGRID) [PMID 29128334]; INS (BioGRID) [PMID 32457219]; IQGAP1 (IntAct) [PMID 24947010]; IQSEC1 (IntAct) [PMID 32814053]; ISG15 (BioGRID) [PMID 35831314]; ISOC2 (BioGRID) [PMID 31536960]; ITPA (BioGRID) [PMID 26344197]; ITPR3 (BioGRID) [PMID 31767755]; JUND (BioGRID) [PMID 18626009]; KAT6A (BioGRID) [PMID 36180891]; KIF1B (IntAct) [PMID 23831022]; KRTAP9-2 (IntAct) [PMID 32814053]; LACTB2 (BioGRID) [PMID 31536960]; LDHA (BioGRID) [PMID 26344197]; LDHAL6B (IntAct) [PMID 32814053]; LDHB (BioGRID) [PMID 26344197]; LGALS3 (BioGRID) [PMID 31536960]; LIMA1 (IntAct/BioGRID) [PMID 29128334]; LIN37 (IntAct) [PMID 17531812]; LIN54 (IntAct) [PMID 17531812]; LMTK3 (IntAct/BioGRID) [PMID 35384245]; LRRK2 (IntAct/BioGRID) [PMID 31046837].
PARK7 interacts with LYPLA1 (BioGRID) [PMID 26344197]; MAP1B (BioGRID) [PMID 21645326]; MAP2K2 (IntAct/BioGRID) [PMID 32707033]; MAP3K5 (BioGRID) [PMID 19293155, 20213747]; MAP3K7 (IntAct/BioGRID) [PMID 32707033]; MAP4K1 (BioGRID) [PMID 32640226]; MAP4K5 (BioGRID) [PMID 32640226]; MAPK8IP1 (BioGRID) [PMID 18626009]; MAPKAPK5 (BioGRID) [PMID 25383140]; MAPT (IntAct/BioGRID) [PMID 35063084, 36634849]; MARCKS (BioGRID) [PMID 24981860]; MBD3 (IntAct/BioGRID) [PMID 20127688]; MCM2 (BioGRID) [PMID 25963833]; MDH2 (IntAct/BioGRID) [PMID 29128334]; MERTK (IntAct/BioGRID) [PMID 35384245]; MIF (BioGRID) [PMID 24981860, 26344197]; MPST (BioGRID) [PMID 31536960]; MRPS18B (IntAct/BioGRID) [PMID 29128334]; MRPS9 (IntAct/BioGRID) [PMID 29128334]; MSRB1 (BioGRID) [PMID 18626009]; MSRB2 (BioGRID) [PMID 31536960]; MT-CO1 (BioGRID) [PMID 18626009]; MT-ND1 (BioGRID) [PMID 18626009, 19822128]; MT-ND2 (BioGRID) [PMID 18626009]; MT-ND4 (BioGRID) [PMID 18626009].
PARK7 interacts with MT-ND5 (BioGRID) [PMID 18626009]; MTA1 (IntAct/BioGRID) [PMID 20127688, 21368136]; MTA2 (IntAct/BioGRID) [PMID 20127688]; MTHFD1 (IntAct/BioGRID) [PMID 29128334]; MTRF1 (BioGRID) [PMID 21097510]; MYC (BioGRID) [PMID 29467282]; MYCBP (IntAct/BioGRID) [PMID 29128334]; MYH11 (IntAct/BioGRID) [PMID 29128334]; MYL12A (IntAct/BioGRID) [PMID 29128334]; MYLK4 (IntAct/BioGRID) [PMID 32707033]; NAA40 (BioGRID) [PMID 33916271]; NACA (BioGRID) [PMID 24981860]; NDUFA4 (BioGRID) [PMID 19822128]; NDUFAB1 (BioGRID) [PMID 31536960]; NDUFS3 (BioGRID) [PMID 19822128]; NEDD4 (IntAct/BioGRID) [PMID 24981860]; NEK7 (IntAct/BioGRID) [PMID 32707033]; NENF (BioGRID) [PMID 31536960]; NGB (BioGRID) [PMID 31405213]; NHLRC2 (BioGRID) [PMID 31594818]; NINL (BioGRID) [PMID 26485645]; NIT2 (BioGRID) [PMID 26344197]; NONO (BioGRID) [PMID 15790595, 18439917]; NOS2 (BioGRID) [PMID 31536960]; NPM1 (BioGRID) [PMID 23402259].
PARK7 interacts with NQO1 (BioGRID) [PMID 35831314]; NRP1 (BioGRID) [PMID 34709727]; NUP43 (IntAct) [PMID 32814053]; NXF1 (BioGRID) [PMID 22658674]; OAT (IntAct/BioGRID) [PMID 29128334]; OPTN (BioGRID) [PMID 33545068]; OR2C1 (BioGRID) [PMID 24981860]; OTUB1 (IntAct) [PMID 26752685, 32814053]; OTUD7B (IntAct/BioGRID) [PMID 21097510]; PABPC1 (IntAct/BioGRID) [PMID 29128334]; PCDH7 (BioGRID) [PMID 36762613]; PCNA (IntAct) [PMID 26030842]; PDHA1 (IntAct/BioGRID) [PMID 29128334]; PDHB (IntAct/BioGRID) [PMID 29128334]; PDIA4 (BioGRID) [PMID 24981860]; PDIA6 (IntAct/BioGRID) [PMID 29128334]; PDP1 (BioGRID) [PMID 31536960]; PEBP1 (BioGRID) [PMID 24981860]; PFN1 (BioGRID) [PMID 24981860]; PGAM1 (BioGRID) [PMID 24981860]; PGK1 (BioGRID) [PMID 24981860]; PGLS (BioGRID) [PMID 31536960]; PGM1 (BioGRID) [PMID 31536960]; PHOSPHO1 (IntAct/BioGRID) [PMID 28330616]; PIAS2 (BioGRID/HPRD) [PMID 11477070].
PARK7 interacts with PIH1D1 (BioGRID) [PMID 28515276]; PINK1 (BioGRID) [PMID 16632486, 19229105]; PIR (BioGRID) [PMID 26344197]; PITX3 (BioGRID) [PMID 21368136]; PKM (BioGRID) [PMID 31536960]; PLEKHA4 (BioGRID) [PMID 31091453]; PML (BioGRID) [PMID 22683601]; PNN (IntAct/BioGRID) [PMID 29128334]; POLDIP2 (BioGRID) [PMID 31536960]; POTEKP (IntAct) [PMID 29128334]; PPIA (IntAct/BioGRID) [PMID 29128334, 31536960]; PPIB (BioGRID) [PMID 24981860]; PPM1B (IntAct/BioGRID) [PMID 29128334]; PPM1D (IntAct/BioGRID) [PMID 28330616]; PPP1R12A (IntAct) [PMID 24947010]; PPP2R1A (IntAct/BioGRID/HPRD) [PMID 17540176]; PPP2R1B (IntAct/BioGRID/HPRD) [PMID 17540176]; PPP2R2C (BioGRID) [PMID 18626009]; PPTC7 (IntAct/BioGRID) [PMID 28330616]; PRDX2 (BioGRID) [PMID 22939629]; PRDX3 (IntAct/BioGRID) [PMID 29128334]; PRDX5 (BioGRID) [PMID 22939629, 26344197, 31536960]; PRDX6 (IntAct/BioGRID) [PMID 29128334, 31536960]; PRKACA (BioGRID) [PMID 31353306]; PRKCSH (BioGRID) [PMID 24981860].
PARK7 interacts with PRKCZ (IntAct/BioGRID) [PMID 32707033]; PRKD2 (IntAct/BioGRID) [PMID 32707033]; PRKN (BioGRID) [PMID 15525661, 17846173, 19229105, 24242043, 35256949]; PRPF4 (IntAct/BioGRID) [PMID 29128334]; PRPF8 (BioGRID) [PMID 28515276]; PTBP1 (IntAct) [PMID 24947010]; PTEN (BioGRID) [PMID 19885556, 21426932, 30631154, 31891690]; PTGR1 (BioGRID) [PMID 35831314]; PTMS (BioGRID) [PMID 24981860]; PYCR1 (IntAct) [PMID 23743200]; RAB11FIP5 (BioGRID) [PMID 31536960]; RAB1A (IntAct/BioGRID) [PMID 29128334]; RAC2 (BioGRID) [PMID 31871319]; RACK1 (IntAct) [PMID 24947010]; RANBP9 (BioGRID) [PMID 34383978]; RARA (BioGRID) [PMID 23402259]; RBBP4 (IntAct/BioGRID) [PMID 20127688]; RBBP7 (IntAct/BioGRID) [PMID 20127688]; RBM8A (BioGRID) [PMID 24981860]; RECQL4 (BioGRID) [PMID 29229926]; RHOG (BioGRID) [PMID 31871319]; RIGI (BioGRID) [PMID 32513696]; RIN3 (IntAct/BioGRID) [PMID 32552912]; RIPK4 (IntAct/BioGRID) [PMID 32707033]; RNF111 (IntAct) [PMID 32814053].
PARK7 interacts with RNF112 (IntAct) [PMID 32814053]; RNF113A (BioGRID) [PMID 35819319]; RNPS1 (IntAct/BioGRID) [PMID 29128334]; SAP18 (IntAct/BioGRID) [PMID 29128334]; SAR1B (BioGRID) [PMID 35271311]; SEC14L2 (BioGRID) [PMID 35831314]; SELENOS (BioGRID) [PMID 18626009]; SELENOW (BioGRID) [PMID 18626009]; SEPHS2 (BioGRID) [PMID 18626009]; SERBP1 (IntAct/BioGRID) [PMID 29128334]; SFPQ (BioGRID) [PMID 15790595]; SH3GL3 (IntAct/BioGRID) [PMID 31980649]; SKIC8 (IntAct) [PMID 32814053]; SLC18A2 (BioGRID) [PMID 22554508]; SLX4 (IntAct) [PMID 19596235]; SMARCB1 (IntAct) [PMID 30108113]; SNCA (IntAct/DIP/BioGRID) [PMID 15502874, 15935068, 25058424]; SOD1 (IntAct/BioGRID) [PMID 20406884, 24947010, 24981860, 29128334, 31536960]; SOD2 (BioGRID) [PMID 35831314]; SOX2 (BioGRID) [PMID 34732716]; SPATA2L (IntAct) [PMID 32814053]; SPINDOC (IntAct/BioGRID) [PMID 29128334]; SPR (BioGRID) [PMID 31536960]; SQSTM1 (BioGRID) [PMID 29976090]; SREBF2 (BioGRID) [PMID 22666465].
PARK7 interacts with SSBP1 (IntAct/BioGRID) [PMID 29128334]; STMN1 (BioGRID) [PMID 24981860]; STUB1 (BioGRID) [PMID 15525661]; SUMO1 (BioGRID/HPRD) [PMID 12526767, 15983381]; SUMO2 (BioGRID) [PMID 24981860]; SWSAP1 (IntAct) [PMID 31665741]; TAB1 (IntAct/BioGRID) [PMID 29128334]; TAGLN (IntAct) [PMID 32774160]; TALDO1 (BioGRID) [PMID 22939629]; TDP2 (BioGRID) [PMID 19023331]; TENT5C (BioGRID) [PMID 32963011]; THEM4 (BioGRID) [PMID 31536960]; THRAP3 (IntAct/BioGRID) [PMID 29128334]; TIA1 (IntAct) [PMID 29675578]; TIFAB (IntAct) [PMID 32101751]; TKFC (BioGRID) [PMID 35831314]; TKT (BioGRID) [PMID 24981860]; TMOD2 (IntAct/BioGRID) [PMID 29128334]; TMOD3 (IntAct/BioGRID) [PMID 29128334]; TNFRSF10A (IntAct) [PMID 21785459]; TOR1A (IntAct) [PMID 32814053]; TP53 (BioGRID) [PMID 18042550, 22683601]; TPI1 (IntAct/BioGRID) [PMID 29128334, 31536960]; TPM1 (IntAct/BioGRID) [PMID 29128334]; TPM3 (IntAct/BioGRID) [PMID 24981860, 29128334].
PARK7 interacts with TRAF6 (BioGRID) [PMID 20634198]; TRAP1 (IntAct/BioGRID) [PMID 29128334]; TRIM24 (IntAct/BioGRID) [PMID 24981860]; TRIM28 (IntAct/BioGRID) [PMID 29128334, 29955894]; TRIM67 (BioGRID) [PMID 36215168]; TXN (IntAct/BioGRID) [PMID 29128334]; U2AF2 (BioGRID) [PMID 26641092]; UBA2 (IntAct/BioGRID) [PMID 15983381]; UBE2I (IntAct/BioGRID) [PMID 15983381]; UBE2M (BioGRID) [PMID 28581483]; UCHL1 (BioGRID) [PMID 31536960]; UNK (BioGRID) [PMID 25737280]; USP19 (IntAct/BioGRID) [PMID 19615732]; VCP (BioGRID) [PMID 29540532, 35562734]; VDAC1 (BioGRID) [PMID 31767755]; VHL (IntAct/BioGRID) [PMID 24899725]; VPS29 (IntAct) [PMID 32814053]; WBP11 (IntAct/BioGRID) [PMID 29128334]; WWP2 (BioGRID) [PMID 31048545]; YWHAB (IntAct/BioGRID) [PMID 29128334]; YWHAQ (IntAct/BioGRID) [PMID 29128334]; YWHAZ (IntAct/BioGRID) [PMID 29128334]; ZBTB2 (BioGRID) [PMID 33301849]; ZRANB1 (BioGRID) [PMID 35944360].
PARK7 is in a complex with AR (CORUM) [PMID 12612053]; EFCAB6 (CORUM) [PMID 12612053]; PINK1 (CORUM) [PMID 19229105]; PRKN (CORUM) [PMID 19229105]; SNCA (CORUM) [PMID 15935068].